MYOZ3 (Homo sapiens): relations recorded in curated interaction databases

MYOZ3 interacts with ABI2 (IntAct/BioGRID) [PMID 32296183]; ACTN1 (HPRD) [PMID 11842093]; ACTN2 (HPRD) [PMID 11842093]; AKIRIN2 (IntAct/BioGRID) [PMID 32296183]; ASPG (IntAct/BioGRID) [PMID 32296183]; ATOSB (IntAct/BioGRID) [PMID 32296183]; ATXN1L (IntAct/BioGRID) [PMID 32296183]; BAG4 (IntAct/BioGRID) [PMID 32296183]; BCAS2 (IntAct/BioGRID) [PMID 32296183]; C10orf55 (IntAct/BioGRID) [PMID 32296183]; CCDC57 (IntAct/BioGRID) [PMID 32296183]; CIMIP2B (IntAct/BioGRID) [PMID 32296183]; CREM (IntAct/BioGRID) [PMID 32296183]; CRLF3 (IntAct/BioGRID) [PMID 32296183]; DAZAP2 (IntAct/BioGRID) [PMID 32296183]; DMRT3 (IntAct/BioGRID) [PMID 32296183]; EFS (IntAct/BioGRID) [PMID 32296183]; ENKD1 (IntAct/BioGRID) [PMID 32296183]; EXOC8 (IntAct/BioGRID) [PMID 32296183]; FAM168B (IntAct/BioGRID) [PMID 32296183]; FHL3 (IntAct/BioGRID) [PMID 32296183]; FHL5 (IntAct/BioGRID) [PMID 32296183]; FLNC (BIND/BioGRID/HPRD) [PMID 11842093]; GCM2 (IntAct/BioGRID) [PMID 32296183]; GOLGA6A (IntAct/BioGRID) [PMID 32296183].
MYOZ3 interacts with GOLGA6L9 (IntAct/BioGRID) [PMID 32296183]; HSF2BP (IntAct/BioGRID) [PMID 32296183]; KANK2 (IntAct/BioGRID) [PMID 32296183]; KRT34 (IntAct/BioGRID) [PMID 32296183]; KRT36 (IntAct/BioGRID) [PMID 32296183]; KRT75 (IntAct/BioGRID) [PMID 32296183]; KRTAP19-5 (IntAct/BioGRID) [PMID 32296183]; KRTAP19-6 (IntAct/BioGRID) [PMID 32296183]; KRTAP6-1 (IntAct/BioGRID) [PMID 32296183]; KRTAP7-1 (IntAct/BioGRID) [PMID 32296183]; KRTAP8-1 (IntAct/BioGRID) [PMID 32296183]; KYNU (IntAct/BioGRID) [PMID 32296183]; LDB3 (BIND/HPRD) [PMID 11842093]; LENG8 (IntAct/BioGRID) [PMID 32296183]; LMO2 (IntAct/BioGRID) [PMID 32296183]; LMO3 (IntAct/BioGRID) [PMID 32296183]; LMO4 (IntAct/BioGRID) [PMID 32296183]; LONRF1 (IntAct/BioGRID) [PMID 32296183]; MAPK6 (IntAct/BioGRID) [PMID 21900206]; MORN3 (IntAct/BioGRID) [PMID 32296183]; MRPL38 (IntAct/BioGRID) [PMID 32296183]; MYO15B (BioGRID) [PMID 32296183]; NEK6 (IntAct/BioGRID) [PMID 32296183]; NUTF2 (IntAct/BioGRID) [PMID 32296183]; PDLIM3 (IntAct/BioGRID) [PMID 23414517].
MYOZ3 interacts with PITX1 (IntAct/BioGRID) [PMID 32296183]; PM20D2 (IntAct/BioGRID) [PMID 32296183]; PPP3CA (HPRD) [PMID 11842093]; PPP3CB (HPRD) [PMID 11842093]; PRDM6 (IntAct/BioGRID) [PMID 32296183]; PSMB4 (IntAct/BioGRID) [PMID 32296183]; PTK6 (IntAct/BioGRID) [PMID 32296183]; RINT1 (IntAct/BioGRID) [PMID 32296183]; RNF125 (BioGRID) [PMID 32296183]; RUSC1 (IntAct/BioGRID) [PMID 32296183]; SPMIP5 (IntAct/BioGRID) [PMID 32296183]; TBX15 (IntAct/BioGRID) [PMID 32296183]; TCAP (BioGRID/HPRD) [PMID 11842093]; TEKT4 (IntAct/BioGRID) [PMID 32296183]; TRAPPC6A (IntAct/BioGRID) [PMID 32296183]; TSC1 (IntAct/BioGRID) [PMID 32296183]; TSSK3 (IntAct/BioGRID) [PMID 32296183]; UFSP1 (IntAct/BioGRID) [PMID 32296183]; YPEL3 (BioGRID) [PMID 32296183]; ZNF620 (IntAct/BioGRID) [PMID 32296183]; ZNF688 (IntAct/BioGRID) [PMID 32296183]; ZNF785 (BioGRID) [PMID 32296183].